Organism: Homo sapiens
Source: Enrichr library Rummagene transcription factors
Set type: gene sets mined from supplementary tables of open-access papers
Resource: https://rummagene.com/

Genes (160):
CCL2, NOP14, MBTPS1, PSAT1, EDC4, DDX11L8, MBTPS2, DDX10, EXTL3, LSM4, CREB3L1, DCP2, GOSR2, ALDH18A1, SHC1, DNAJB11, DNAJC3, EXOC2, IFIT1, SLC7A5, KHSRP, HERPUD1, EXOSC7, NABP1, SULT1A4,
EIF4A2, EEF2, BAG3, XPOT, TARS1, ATF3, LMNA, EXOSC4, SLC1A4, ADD1, RRP9, DNAJA4, DDIT3, LSM1, CTDSP2, ATF6, EIF2S1, CNOT2, EIF4EBP1, GSK3A, BANF1, HDGF, EXOSC8, SSR1, STC2,
CEBPB, NOP56, DDX11, CKS1B, CXXC1, PDIA6, DIS3, PPP2R5B, HSP90B1, SLC30A5, SRPRA, GEMIN4, HSP90B2P, TUBB2A, TPP1, CREB3L3, RPS14, SKIC3, JMJD7-PLA2G4B, HSPA5, HYOU1, CEBPG, NFYA, KLHDC3, HSPA9,
NPM1, TSPYL2, CNOT6, EXOSC6, TATDN2, YWHAZ, FUS, IGFBP1, SRPRB, DDIT4, ERN1, SULT1A2, POP4, DCSTAMP, WIPI1, NHP2, EIF2S3, SULT1A1, PDIA5, SERP1, EIF2S2, KIF5B, NOLC1, EXOSC2, SPCS1,
CHAC1, SPCS3, CREB3L4, NFYC, ARFGAP1, SEC11A, EXOSC1, DCTN1, MYDGF, EXTL1, SEC31A, YIF1A, ASNS, MTHFD2, CREBRF, EIF4A3, EIF2AK3, EXOSC3, DNAJB9, EXTL2, EIF2S3B, H2AX, SDAD1, IMP3, IFIT1B,
CREB3L2, PARN, EDEM1, EIF4E, NFYB, EXOSC9, SULT1A3, ACADVL, SYVN1, CNOT4, GFPT1, DDX12P, EIF4A1, EIF4G1, XBP1, CREB3, KDELR3, PAIP1, MTREX, PLA2G4B, DKC1, FKBP14, CALR, ERO1A, VEGFA,
IARS1, ATP6V0D1, DCP1A, TLN1, EXOSC5, WFS1, EXOSC10, CUL7, PREB, ZBTB17

Gene list: PMC9868864-Table 1.xls-TableS1 Endoplasmic Reticulum s-ATF4 ATF4
Study: PMC9868864
